Transcription factor: ZNF155 (zinc finger protein 155)
Species: Homo sapiens
Database: TransmiR v3, ChIP-seq

Level 1: binding at a predicted promoter (2):
hsa-mir-12136, hsa-mir-8089
